Disease: Ataxia
Species: Mus musculus
Database: Rat Genome Database disease ontology annotations
Description: Impairment of the ability to perform smoothly coordinated voluntary movements. This condition may affect the limbs, trunk, eyes, pharynx, larynx, and other structures. Ataxia may result from impaired sensory or motor function. Sensory ataxia may result from posterior column injury or PERIPHERAL NERVE DISEASES. Motor ataxia may be associated with CEREBELLAR DISEASES; CEREBRAL CORTEX diseases; THALAMIC DISEASES; BASAL GANGLIA DISEASES; injury to the RED NUCLEUS; and other conditions.
Identifier: DOID:9004866
Synonyms: Appendicular Ataxia; Appendicular Ataxias; Ataxias; Ataxy; Coordination Impairment; Coordination Impairments
Parent terms: is a Dyskinesias
Child terms with annotated genes: Arts syndrome (2); coenzyme Q10 deficiency disease (12); hereditary ataxia (321); hypomyelinating leukodystrophy 7 (7); Christianson syndrome (9); retinopathy-sensory neuropathy syndrome (2); stress-induced childhood-onset neurodegeneration with variable ataxia and seizures (1); neurodevelopmental disorder with ataxia and brain abnormalities (1); progressive ataxia absent speech neurodevelopmental disorder with poor growth and dysmorphic facies (1); PHARC syndrome (1); spondyloepimetaphyseal dysplasia, Genevieve-type (1); hypotonia, ataxia, and delayed development syndrome (1); neurodevelopmental disorder with eye movement abnormalities and ataxia (1); Joubert syndrome 7 (3); optic atrophy 10 (1); progressive myoclonus epilepsy 1B (1); Behr syndrome (1); COACH syndrome (5); Partington syndrome (1); Myokymia 1 (1); Childhood-onset Neurodegeneration with Ataxia, Tremor, Optic Atrophy, and Cognitive Decline (1); Spinocerebellar Ataxias (298); Gait Ataxia (86); Neurodevelopmental Disorder with Impaired Intellectual Development, Hypotonia, and Ataxia (1); Cerebroretinal Microangiopathy with Calcifications and Cysts (3); NEURODEVELOPMENTAL DISORDER WITH IMPAIRED LANGUAGE AND ATAXIA AND WITH OR WITHOUT SEIZURES (1); Global Developmental Delay, Progressive Ataxia, and Elevated Glutamine (1); Abetalipoproteinemia Neuropathy (1); ATAXIA, INTENTION TREMOR, AND HYPOTONIA SYNDROME, CHILDHOOD-ONSET (1); Neurodegeneration with Ataxia and Late-Onset Optic Atrophy (1); Leukoencephalopathy with Ataxia (1); NEURODEVELOPMENTAL DISORDER WITH ATAXIA, HYPOTONIA, AND MICROCEPHALY (1); ATAXIA, PROGRESSIVE SEIZURES, MENTAL DETERIORATION, AND HEARING LOSS (1); HYPOTONIA, ATAXIA, DEVELOPMENTAL DELAY, AND TOOTH ENAMEL DEFECT SYNDROME (1)
Evidence codes: IAGP association of genotype and phenotype; IMP mutant phenotype; ISO sequence orthology

Genes annotated directly (238):
- Kcnj11: ISO from ClinVar PMID:25741868
- Ogt: ISO from ClinVar PMID:25741868
- Kynu: ISO from ClinVar PMID:25741868
- Kcnj10: ISO from ClinVar PMID:32581362
- Hexa: ISO from ClinVar PMID:12108829
- Il1rapl1: ISO from ClinVar PMID:25741868
- Coq8a: ISO from ClinVar PMID:22036850
- Cacna2d2: ISO from CTD PMID:14660671
- Pafah1b1: ISO from ClinVar PMID:10441340
- Ccdc88c: ISO from ClinVar PMID:18414213
- Nlrp3: ISO from CTD PMID:32014472
- Uchl1: ISO from ClinVar PMID:25741868
- Vamp2 (vesicle-associated membrane protein 2): ISO from ClinVar PMID:25741868
- Twnk: ISO from ClinVar PMID:25741868
- Mfsd8: ISO from ClinVar PMID:17564970
- Itpr1: IMP PMID:10426189; ISO from ClinVar PMID:10664581
- Opa1: ISO from ClinVar PMID:17722006
- Samd9l: ISO from ClinVar PMID:25741868
- Cwf19l1: ISO from ClinVar PMID:25741868
- Vps13b: ISO from ClinVar PMID:15141358
- Scn4a: ISO from ClinVar PMID:25741868
- Taf1: ISO from ClinVar PMID:25741868
- Myt1l: ISO from ClinVar PMID:25741868
- Polr3a: ISO from ClinVar PMID:16199547
- Elovl4: ISO from ClinVar PMID:25741868
- Vldlr: ISO from ClinVar PMID:25741868
- Rab11a: ISO from ClinVar PMID:25741868
- Cntn1: IMP PMID:10595523
- Cask (calcium/calmodulin dependent serine protein kinase): ISO from ClinVar PMID:25741868
- Ndufv1: ISO from ClinVar PMID:23631824
- Sacs: ISO from ClinVar PMID:25741868
- mt-Ts1: ISO from ClinVar PMID:10094190
- Prkcg: ISO from ClinVar PMID:25741868
- Dpf1: ISO from ClinVar PMID:25741868
- Dcx: ISO from ClinVar PMID:11071144
- Cc2d2a: ISO from ClinVar PMID:19777577
- mt-Cytb: ISO from ClinVar PMID:28027978
- Ppp1r3f (protein phosphatase 1, regulatory subunit 3F): ISO from ClinVar PMID:25741868
- Kcnd2 (potassium voltage-gated channel, Shal-related family, member 2): ISO from ClinVar PMID:10729221
- Flvcr1: ISO from ClinVar PMID:21070897
- Nbas: ISO from ClinVar PMID:25741868
- Gabra1 (gamma-aminobutyric acid type A receptor subunit alpha 1): ISO from CTD PMID:12404077
- Osgep: ISO from ClinVar PMID:25741868
- Ash1l: ISO from ClinVar PMID:25363760
- Edn3: ISO from ClinVar PMID:25356970
- Eif2b5: ISO from ClinVar PMID:25741868
- Zeb2: ISO from ClinVar PMID:25741868
- Card11: ISO from ClinVar PMID:25741868
- Kif7: ISO from ClinVar PMID:25741868
- Atm: ISO from ClinVar PMID:11298136
- Mme (membrane metallo endopeptidase): ISO from ClinVar PMID:28492532
- Pten: IMP PMID:11726926; ISO from ClinVar PMID:10555148
- Tardbp: ISO from ClinVar PMID:18309045
- Cftr: ISO from ClinVar PMID:11280952
- Smarca2: ISO from ClinVar PMID:22366787
- Kcnma1: ISO from ClinVar PMID:25741868
- Phip: ISO from ClinVar PMID:25741868
- Setx: ISO from ClinVar PMID:25741868
- Echs1: ISO from ClinVar PMID:25741868
- Stxbp1: ISO from ClinVar PMID:20887364
- Tmem67: ISO from ClinVar PMID:19508969
- Kmt2d: ISO from ClinVar PMID:20711175
- Pnpt1 (polyribonucleotide nucleotidyltransferase 1): ISO from ClinVar PMID:17576681
- Pak1: ISO from ClinVar PMID:25741868
- Hcn1: ISO from CTD PMID:19747469
- Gls: ISO from ClinVar PMID:25741868
- Pnpla6: ISO from ClinVar PMID:25033069
- Dync1h1: ISO from ClinVar PMID:25741868
- Cdh23: ISO from ClinVar PMID:25741868
- Bckdk: ISO from ClinVar PMID:25741868
- Aldh7a1: ISO from ClinVar PMID:16491085
- Setd5: ISO from ClinVar PMID:24680889
- Hars1: ISO from ClinVar PMID:25741868
- Ap4m1: ISO from ClinVar PMID:24700674
- Dnmt1: ISO from ClinVar PMID:25741868
- Togaram1: ISO from ClinVar PMID:32453716
- Med12: ISO from ClinVar PMID:25741868
- Tars2: ISO from ClinVar PMID:25741868
- Gm24407: ISO from ClinVar PMID:25741868
- Nudt2: ISO from ClinVar PMID:25741868
- Ddx3x: ISO from ClinVar PMID:25741868
- Mecp2: ISO from ClinVar PMID:10767337
- Sema6b: ISO from ClinVar PMID:25741868
- Calm1: ISO from ClinVar PMID:25741868
- Morc2a: ISO from ClinVar PMID:25741868
- mt-Tk: ISO from ClinVar PMID:12784281
- Man2b1: ISO from ClinVar PMID:15035660
- Fga: ISO from ClinVar PMID:25741868
- Gjb2: ISO from ClinVar PMID:10204859
- Ass1: ISO from ClinVar PMID:12815590
- Msto1: ISO from ClinVar PMID:25741868
- Dmd: ISO from CTD PMID:30074247
- Rnu12: ISO from ClinVar PMID:25741868
- Kif11: ISO from ClinVar PMID:25741868
- Mapk8ip3: ISO from ClinVar PMID:25741868
- Adgrv1: ISO from ClinVar PMID:25741868
- Slc52a2: ISO from ClinVar PMID:22864630
- Kdm5c: ISO from ClinVar PMID:25741868
- Ttpa: susceptibility, ISO PMID:7719340
- Ca8: ISO from ClinVar PMID:25741868
- Cbs: ISO from ClinVar PMID:10363126
- Atp7a: ISO from CTD PMID:22815746
- Cplane1: ISO from ClinVar PMID:24178751
- Snapc4: ISO from ClinVar PMID:36965478
- Brsk2: ISO from ClinVar PMID:25741868
- Fa2h (fatty acid 2-hydroxylase): ISO from ClinVar PMID:15337768
- Cnksr2: ISO from ClinVar PMID:25741868
- Snca: ISO from CTD PMID:31783120
- Clcn4: ISO from ClinVar PMID:25741868
- Hpdl: ISO from ClinVar PMID:25741868
- Surf1: ISO from ClinVar PMID:10443880
- Pex6: ISO from ClinVar PMID:19877282
- Ahdc1: ISO from ClinVar PMID:25741868
- Hepacam: ISO from ClinVar PMID:29389947
- Cdk13: ISO from ClinVar PMID:25741868
- mt-Atp6: ISO PMID:19626676
- Naxd (NAD(P)HX dehydratase): ISO from ClinVar PMID:25741868
- Cacna1g: ISO from ClinVar PMID:25741868
- Ercc4: ISO from ClinVar PMID:20221251
- Arcn1 (archain 1): ISO from CTD PMID:20502676
- Eya1: ISO from ClinVar PMID:17576681
- Abcb7: ISO from CTD PMID:16892088
- Bdnf: IMP PMID:9712667
- Eif2ak2: ISO from ClinVar PMID:25741868
- Synj1: ISO from ClinVar PMID:23804563
- Slc2a1: ISO from CTD PMID:11603379
- Hace1: ISO from ClinVar PMID:25741868
- Wfs1: ISO from ClinVar PMID:19292454
- Abca4: ISO from ClinVar PMID:11017087
- Kif1a: ISO from ClinVar PMID:25265257
- Scn2a: ISO from ClinVar PMID:23934111
- Spg11: ISO from ClinVar PMID:18079167
- Ctdp1: ISO from ClinVar PMID:25741868
- Polr3b: ISO from ClinVar PMID:22036172
- Ercc2 (excision repair cross-complementing rodent repair deficiency, complementation group 2): ISO from ClinVar PMID:25741868
- Scn8a: ISO from CTD PMID:19261867; ISO from ClinVar PMID:25741868
- L1cam (L1 cell adhesion molecule): ISO from ClinVar PMID:10797421
- Stub1: ISO from ClinVar PMID:10330192
- Galns: ISO from ClinVar PMID:25741868
- Pla2g6: ISO from ClinVar PMID:16783378
- Chd7: ISO from ClinVar PMID:17684005
- mt-Te: ISO from ClinVar PMID:17266923
- Kcnb1: ISO from ClinVar PMID:23705070
- Mapt: ISO from CTD PMID:31783120
- Sox2: ISO from CTD PMID:29732603
- L2hgdh: ISO from ClinVar PMID:16134148
- Cplx1: IMP PMID:11163241; ISO PMID:31875236
- Nus1: ISO from ClinVar PMID:25741868
- Dok7: ISO from ClinVar PMID:16917026
- Lama2: ISO from ClinVar PMID:16199547
- Pnkp: ISO from ClinVar PMID:17576681
- Syne1: ISO from ClinVar PMID:25741868
- Arid2: ISO from ClinVar PMID:25741868
- Glb1: ISO from ClinVar PMID:15714521
- Tango2: ISO from ClinVar PMID:25741868
- Cp: ISO from CTD PMID:12572680
- Hibch: ISO from ClinVar PMID:25741868
- Nubpl: ISO from ClinVar PMID:20818383
- Chchd10: ISO from ClinVar PMID:24934289
- Atp7b: ISO from ClinVar PMID:25741868
- Gabra4: ISO from CTD PMID:16091474
- Cit: IMP PMID:11086988
- Tnnt2: ISO from ClinVar PMID:11106718
- Egr3: ISO from CTD PMID:16091474
- Hcn2: ISO from ClinVar PMID:25741868
- Sqstm1: ISO from ClinVar PMID:25741868
- Vps13d: ISO from ClinVar PMID:25741868
- Uroc1: ISO from CTD PMID:19304569
- Ndufs1: ISO from ClinVar PMID:25741868
- Col4a1: ISO from ClinVar PMID:25741868
- Grin2b (glutamate receptor, ionotropic, NMDA2B (epsilon 2)): ISO from ClinVar PMID:25741868
- Ctnnb1: ISO from ClinVar PMID:23033978
- Ddo: ISO from CTD PMID:25979765
- Polg: ISO from ClinVar PMID:11431686; ISO PMID:15824347
- Actb: ISO from ClinVar PMID:12325076
- Sptan1: ISO from ClinVar PMID:25741868
- Pmm2: ISO from ClinVar PMID:10386614
- Gjc2: ISO from ClinVar PMID:25741868
- Crebbp: ISO from ClinVar PMID:18414213
- Adcy5: ISO from ClinVar PMID:11310626
- Bptf: ISO from ClinVar PMID:25741868
- Hmgcs2: ISO from ClinVar PMID:33045405
- Atcay: IAGP PMID:14556008
- Cep290: ISO from ClinVar PMID:16682970
- Cacnb4: ISO from CTD PMID:10762541
- Msh6: ISO from ClinVar PMID:15483016
- Reln: IMP PMID:7715726
- Fh1: ISO from ClinVar PMID:28492532
- Tcf20: ISO from ClinVar PMID:25741868
- Sptbn2: ISO from ClinVar PMID:25741868
- Wdr81: ISO from ClinVar PMID:16371500
- Arsa: ISO from ClinVar PMID:25741868
- Puf60: ISO from ClinVar PMID:25741868
- Ano5: ISO from ClinVar PMID:22336395
- Kcna1: ISO from ClinVar PMID:23349320
- Chd2: ISO from ClinVar PMID:23708187
- Kbtbd13: ISO from ClinVar PMID:25741868
- Ryr1: ISO from ClinVar PMID:25741868
- Mtr: ISO from ClinVar PMID:25741868
- Hfe: ISO from ClinVar PMID:10381492
- Slc6a1: ISO from ClinVar PMID:25741868
- Kif1c: ISO from ClinVar PMID:25741868
- Npc1: ISO from ClinVar PMID:10521290; ISO from CTD PMID:21273508
- Ebf3: ISO from ClinVar PMID:25741868
- Kat8: ISO from ClinVar PMID:25741868
- Ercc6: ISO from ClinVar PMID:18628313
- Srcap: ISO from ClinVar PMID:25741868
- Pura: ISO from ClinVar PMID:25741868
- Dlg3: ISO from ClinVar PMID:25741868
- Flna: ISO from ClinVar PMID:28492532
- Dyrk1a: ISO from ClinVar PMID:25741868
- Atp1a3 (ATPase, Na+/K+ transporting, alpha 3 polypeptide): ISO from ClinVar PMID:20301294
- Kctd7: ISO from ClinVar PMID:25741868
- Umod (uromodulin): ISO from ClinVar PMID:12414825
- Kcnc3: ISO from ClinVar PMID:16501573
- Smpd4: ISO from ClinVar PMID:25741868
- Arfgef1: ISO from ClinVar PMID:25741868
- Lins1: ISO from ClinVar PMID:25741868
- Gabrb2: ISO from ClinVar PMID:25741868
- Cacna1a: IMP PMID:9060410; ISO from ClinVar PMID:10024348; ISO from ClinVar PMID:10987655; 1 more
- 1600014C10Rik: ISO from ClinVar PMID:21981780
- Irf2bpl: ISO from ClinVar PMID:25741868
- Ngly1: ISO from ClinVar PMID:24651605
- Adsl: ISO from ClinVar PMID:28492532
- Pank2: ISO from ClinVar PMID:11479594
- Mfn2: ISO from ClinVar PMID:25741868
- Mgme1 (mitochondrial genome maintenance exonuclease 1): ISO from ClinVar PMID:25741868
- Ttc19 (tetratricopeptide repeat domain 19): ISO from ClinVar PMID:25741868
- Arid1b: ISO from ClinVar PMID:23815551
- Kat6b (K(lysine) acetyltransferase 6B): ISO from ClinVar PMID:25741868
- Dars2: ISO from ClinVar PMID:17384640
- Kif4: ISO from ClinVar PMID:25741868
- Rab3a: ISO from ClinVar PMID:25741868
- Ahi1: ISO from ClinVar PMID:25741868
- Ppp2r5c: ISO from ClinVar PMID:25741868
- mt-Tl1: ISO from ClinVar PMID:10356136; ISO from ClinVar PMID:10799437
- Qars1: ISO from ClinVar PMID:24656866
- Nefl: ISO from ClinVar PMID:12477167

Genes annotated directly: ISO from ClinVar (12):
Smc1a Mark2 Shank1 Kcnk3 Shank3 Cul4b Trio Sepsecs Scyl1 Kmt2a Asxl3 Sox6

Further genes annotated to more specific terms (297):
Nid1, Chat, Nqo1, Dnajc19, Phactr1, Mars2, Piezo2, Snx14, Phf8, Naglu, Atp5f1b, Vps41, Bik, Optn, Ano10, Chek2, Tor1a, Ift140, Dysf, Prdx3, Zfhx3, Uba5, Depdc5, Kcnc1, Unc13a,
Thap11, Tcf4, Prdm16, Rfx3, Kmt2b, Kcnq2, Abcd1, Fat2, Atp1a2, Rmnd1, Spg21, Nans, Trpv4, Cdh1, Dhx30, Bax, Zfp236, Usp9x, Coq6, Satb2, Atg5, Ankfy1, Dab1, Gdap2, Bean1,
Rogdi, Sema4d, Ext1, Clcn7, Pitrm1, Las1l, Pax6, Des, mt-Nd1, Grid2, Grm1, Gba2, Tdp2, Slc18a2, Ppp2r2b, Phka1, Dock7, Pex10, Grin2a, Sil1, Nptx1, Eef2, Pcna, Pitx2, Frmd4a,
Vps39, Cntn4, Fgf14, Clcn2, Kdm5b, Wwox, Trpc3, Tubb3, Chrnb1, Gfpt1, Amer1, Ctbp1, Cdkl5, Braf, Vwa3b, Mast3, Atxn3, Chp1, Prps1, Nkx6-2, Cep104, Wdr19, Zbtb18, Exosc8, Thg1l,
Abhd12, Mks1, Slc6a3, Coq4, Coq9, Gfi1, Cln6, mt-Co3, Rbm17, Atp1b2, Dhps, S100b, Ofd1, Brat1, Chd8, Cacna1b, Mtcl1, Rint1, Svbp, Pigg, Tbp, Cic, Myo7a, Eif2a, Tmem240,
Cyp27a1, Abca2, Hivep2, Caprin1, Wasf1, Tymp, Mttp, Slc9a6, Yars1, Cyp7b1, Atxn7, Alx4, Ppargc1a, Gm25541, Cacna1h, mt-Nd6, Hlcs, Adprs, Mecr, Hmbs, Galc, Slc44a1, Sart3, Kat2a, Elovl5,
Itsn1, Slc9a1, mt-Th, Pde1b, Pou4f1, Polg2, Prickle1, Atp13a2, Rpgrip1, Nexmif, Afg3l2, Pus7, Tgm6, Tbc1d24, Pkd2, Spast, Mboat7, Ampd2, Slc13a3, Rtn4ip1, Coa7, Atxn1l, Septin11, Vamp1, Arx,
Skor2, Camta1, Bak1, Fitm2, Kcnt1, Sdha, Prnp, Kpna4, Pdss1, Tdp1, Col4a2, Slc25a46, Lhx2, Atxn1, Hmox1, Hspa5, Fmr1, Kcnv2, Slc52a3, Casp7, Kcnn2, Fxn, Fat1, Atp2b3, Tenm4,
Syt14, Tubb4a, Stn1, Rtl9, Sod1, Coq5, Kif26b, Camta2, Pmpcb, Cers1, mt-Tv, Ifih1, Tgfbr1, Rab24, Exosc5, Rnf216, Atad3a, Becn1, Slc1a3, Med13l, Il6, Kcna3, Smyd3, Ctc1, Nop56,
Ankrd17, Aptx, Syne2, Ptpmt1, Flvcr2, Atn1, Pld3, Hyou1, Frmd5, Mre11a, Pot1a, Gch1, Ifng, Atg7, Pik3r5, Brf1, Ranbp2, Ocrl, Atxn10, Lrch2, Itm2b, Pdyn, Nhsl2, Pdia3, Agtr1a,
Rnf170, Tpp1, Tuba4a, Hspa8, Rubcn, Palb2, Ep300, Apob, Kcnd3, Capn1, 4930550C14Rik, Rfc1, Sel1l, P4hb, Ttbk2, Pdss2, Foxc1, Apoa1, Elmod3, Tuba1a, Spen, Mtpap, Ctsa, Xrcc1, Letm1,
Coq7, Atp8a2, Smarce1, Prx, Atxn2, Wdr45, Atg4d, Grik2, Hdac4, Tsc2, Rpl27a, Dock3, Pum1, Huwe1, Il2, Dnajc3, Tgfbr2, Pmpca, Rpgrip1l, Th, Coq2, Kmt5b
